DNA double-strand break processing involved in repair via single-strand annealing
Bos taurus, Gene Ontology annotations

The 5' to 3' exonucleolytic resection of the DNA at the site of the break to form a 3' single-strand DNA overhang that results in the repair of a double strand break via single-strand annealing.

Identifier: GO:0010792
Parent terms: is a DNA double-strand break processing; part of double-strand break repair via single-strand annealing
Aspect: biological process
Evidence codes: IBA biological aspect of ancestor; IEA electronic annotation; ISS sequence or structural similarity

Genes annotated directly (5):
- SLX4 (SLX4 structure-specific endonuclease subunit): involved in, IEA
- HELQ (helicase, POLQ like): involved in, IBA; IEA
- RBBP8 (RB binding protein 8, endonuclease): involved in, IBA
- RNF138 (ring finger protein 138): involved in, IEA; ISS; IBA
- RAD52 (RAD52 homolog, DNA repair protein): involved in, IEA
